Cell type: Conjunctival cell, Conjunctiva
Species: Mus musculus
Database: CellMarker 2.0
Papers: Single-cell transcriptional profiling of murine conjunctival immune cells reveals distinct populations expressing homeostatic and regulatory genes. Mucosal immunology 2022 (PMID 35361907)
Tissue: Conjunctiva
Condition: normal

Marker genes (3):
- Marcksl1 (MARCKS-like 1): experiment (PMID 35361907)
- Cd74 (CD74 antigen (invariant polypeptide of major histocompatibility complex, class II antigen-associated)): experiment (PMID 35361907)
- H2-Ab1 (histocompatibility 2, class II antigen A, beta 1): experiment (PMID 35361907)
